# PMC3539739 F1

Organism: Homo sapiens
Source: Enrichr library PFOCR Pathways 2023
Set type: genes read from a pathway figure of a published paper
Resource: https://pfocr.wikipathways.org/

Genes (17):
TNF, EGFR, HGF, CXCR4, SUFU, CDK4, ICAM1, EGF, XIAP, STAT3, CDK6, IL6R, SMO, VCAM1, SHH, VMP1, MMP9

Study: PMC3539739
